Curated Gene Ontology annotations of one organism
Evidence codes: ISS sequence or structural similarity

intermediate filament organization (biological process, GO:0045109)
- krt18 (Keratin, type I cytoskeletal 18): involved in, ISS

keratin filament (cellular component, GO:0045095)
- krt18: located in, ISS

Organism: Acipenser baerii
